Organism: Homo sapiens
Source: Human Phenotype Ontology gene annotations

Genes with this phenotype in their diseases (2):
- HGD (homogentisate 1,2-dioxygenase): Alkaptonuria (ORPHA:56, frequent); alkaptonuria (OMIM:203500)
- PRKAR1A (protein kinase cAMP-dependent type I regulatory subunit alpha): Carney complex, type 1 (OMIM:160980)

Phenotype: Pigmentation of the sclera
Identifier: HP:0007832
Parent terms: is a Abnormal sclera morphology
Child terms with annotated genes: Oil-drop brown pigmentation of the corneal limbus (1)
